Paracoccus denitrificans: curated Gene Ontology annotations
Source: UniProt-GOA
Evidence codes: EXP inferred from experiment; IDA direct assay; IMP mutant phenotype; ISS sequence or structural similarity

S-(hydroxymethyl)glutathione dehydrogenase (NAD+) activity (molecular function, GO:0106322)
- flhA (S-(hydroxymethyl)glutathione dehydrogenase): enables, ISS

S-(hydroxymethyl)glutathione dehydrogenase (NADP+) activity (molecular function, GO:0106321)
- flhA: enables, ISS

S-nitrosoglutathione reductase (NADH) activity (molecular function, GO:0080007)
- flhA: enables, ISS

alcohol dehydrogenase (NAD+) activity (molecular function, GO:0004022)
- flhA: enables, ISS

ferric-chelate reductase (NADH) activity (molecular function, GO:0140618)
- ferB (Ferric reductase B): enables, EXP PMID:14728682
- ferA (Ferric reductase A): enables, EXP PMID:14728682

nitric oxide reductase activity (molecular function, GO:0016966)
- norC (Nitric oxide reductase subunit C): enables, IMP PMID:9022686

oxo-acid-lyase activity (molecular function, GO:0016833)
- dhaa (3-hydroxy-D-aspartate aldolase): enables, IDA PMID:12835921

pyridoxal phosphate binding (molecular function, GO:0030170)
- dhaa: enables, IDA PMID:12835921

succinate dehydrogenase (quinone) activity (molecular function, GO:0008177)
- sdhA (Succinate dehydrogenase flavoprotein subunit): enables, ISS

periplasmic space (cellular component, GO:0042597)
- qhnDH (Quinohemoprotein amine dehydrogenase subunit gamma): located in, EXP PMID:11168384; located in, EXP PMID:10346915

plasma membrane (cellular component, GO:0005886)
- sdhA: located in, ISS
